# Joubert syndrome 5

Organism: Rattus norvegicus
Source: Rat Genome Database disease ontology annotations
Evidence codes: ISO sequence orthology; ISS sequence or structural similarity

A Joubert syndrome that has material basis in mutation in the CEP290 gene on chromosome 12q21.

Genes annotated directly (1):
- Cep290 (centrosomal protein 290): ISO from CTD; ISO from OMIM; ISO from ClinVar PMID:16199547; 5 more

Identifier: DOID:0111000
Synonyms: JBTS5
Parent terms: is a Joubert syndrome; is a ocular motility disease; is a kidney disease; is a Muscle Hypotonia
